Organism: Schizosaccharomyces pombe
Source: Gene Ontology annotations
Aspect: molecular function
Evidence codes: IBA biological aspect of ancestor; IEA electronic annotation

Genes annotated directly (3):
- isp4: enables, IEA; IBA
- opt3: enables, IEA; IBA
- pgt1: enables, IEA; IBA

Further genes annotated to more specific terms (4):
mam1, mdl1, mtm1, ptr2

GO term: oligopeptide transmembrane transporter activity
Enables the transfer of oligopeptides from one side of a membrane to the other. Oligopeptides are molecules that contain a small number (2 to 20) of amino-acid residues connected by peptide linkages.
Identifier: GO:0035673
Parent terms: is a transmembrane transporter activity
Child terms with annotated genes: ABC-type oligopeptide transporter activity (2); tripeptide transmembrane transporter activity (3); dipeptide transmembrane transporter activity (1); tetrapeptide transmembrane transporter activity (1)
